# bradyopsia 1

Organism: Mus musculus
Source: Alliance of Genome Resources disease annotations
Evidence codes: IEA electronic annotation

A braydopsia that has material basis in homozygous or compound heterozygous mutation in the RGS9 gene on chromosome 17q24.

Associated genes (1):
- Rgs9 (regulator of G-protein signaling 9): implicated via orthology, IEA based on RGS9 (Hsa)

Identifier: DOID:0070363
Synonyms: PERRS1; prolonged electroretinal response suppression 1; RGS9-RELATED CONDITION; RGS9-RELATED DISORDERS
Parent terms: is a bradyopsia
